Set: TRAMADOL
Species: Homo sapiens
Database: Harmonizome dataset DGIdb Drug Targets 2026
Link: https://dgidb.org/results?searchType=drug&searchTerms=TRAMADOL
Set type: drug
Association: protein-drug associations by data aggregation and curation
Measurement: association by data aggregation

Genes (18):
RFPL4B, ICA1, RGL4, SULT1A3, ARRB2, WBP2NL, HCN1, SEPTIN3, UGT2B7, CYP1B1, OPRD1, OPRK1, HTR2C, BDNF, SLC6A4, OPRM1, SLC6A2, CYP2D6
